Organism: Saccharomyces cerevisiae S288C
Source: Gene Ontology annotations
Aspect: biological process
Evidence codes: IBA biological aspect of ancestor; IDA direct assay; IEA electronic annotation; IGI genetic interaction; IMP mutant phenotype; IPI physical interaction; ISS sequence or structural similarity

Genes annotated directly (16):
- YVC1 (Yvc1p): involved in, IDA PMID:11427713; IMP PMID:11427713; IDA PMID:11781332; IMP PMID:11781332
- KKQ8 (putative serine/threonine protein kinase KKQ8): involved in, IBA
- NHA1 (Nha1p): involved in, IMP PMID:9802016
- VHS3 (phosphopantothenoylcysteine decarboxylase complex subunit VHS3): involved in, IGI with PPZ1 PMID:15192104; IPI with PPZ1 PMID:15192104
- PGM2 (phosphoglucomutase PGM2): involved in, IMP PMID:15164360
- PHO80 (Pho80p): involved in, IMP PMID:20429018
- FRE8 (putative ferric-chelate reductase): involved in, IMP PMID:14534306
- SKY1 (serine/threonine protein kinase SKY1): involved in, IMP PMID:12225850
- PDR5 (ATP-binding cassette multidrug transporter PDR5): involved in, IGI with SNQ2 PMID:8985171; IMP PMID:8985171
- YLR126C (putative amidotransferase): involved in, ISS PMID:14534306
- SAT4 (serine/threonine protein kinase SAT4): involved in, IMP PMID:10207057; IBA; IEA
- NHX1 (bifunctional K:H/Na:H antiporter NHX1): involved in, IMP PMID:10589731
- SNQ2 (ATP-binding cassette transporter SNQ2): involved in, IGI with PDR5 PMID:8985171; IMP PMID:8985171
- PCA1 (cation-transporting P-type ATPase PCA1): involved in, IMP PMID:10743563; IEA
- ATC1 (Atc1p): involved in, IMP PMID:10102375
- HAL5 (protein kinase HAL5): involved in, IMP PMID:10207057; IBA

Genes annotated directly: involved in, IEA (4):
CCC2 COT1 MSC2 ZRC1

Further genes annotated to more specific terms (144):
AFT1, AFT2, AIM14, ALR1, ALR2, ALY1, ALY2, ARH1, ARN1, ARN2, ATM1, ATX1, ATX2, BOL1, BOL2, BOL3, CCC1, COA6, COS3, CRZ1, CSG2, CTH1, CTR2, CUP2, DBF2,
ECM27, EMP70, ENA1, ENA2, ENA5, ENB1, ERG29, ERV1, FET3, FET5, FRE1, FRE2, FRE3, FRE4, FRE5, FRE6, FRE7, FTH1, GDT1, GEF1, GEX1, GEX2, GGC1, GMC1, GRX3,
GRX4, GRX5, GRX6, GRX7, HAA1, HHT1, HHT2, HMX1, ICE2, ISU1, ISU2, IZH1, IZH2, IZH3, IZH4, JAC1, LSO1, LSO2, MAC1, MAM3, MDM38, MEH1, MGA2, MMT1, MMT2,
MNR2, MTM1, NFS1, NYV1, OCT1, PER1, PFK1, PFK2, PIC2, PMA1, PMA2, PMC1, PMR1, PPZ1, PPZ2, RAV1, RAV2, RRG1, SCO1, SCO2, SIT1, SKP1, SLF1, SMF1, SMF2,
SMF3, SOD1, SPF1, SSQ1, STV1, TIS11, TMN2, TMN3, TOK1, TRK1, TRK2, UTR1, VAM3, VAM7, VCX1, VMA1, VMA10, VMA11, VMA13, VMA16, VMA2, VMA22, VMA3, VMA4, VMA5,
VMA6, VMA7, VMA8, VMA9, VNX1, VOA1, VPH1, VPH2, VPS3, VPS45, VTI1, YCX1, YFH1, YHC3, YKE4, YNR021W, YPK9, YPR170W-B, ZRT3

GO term: intracellular monoatomic cation homeostasis
A homeostatic process involved in the maintenance of a steady state level of monoatomic cations within a cell. Monatomic cations (also called simple cations) are cations consisting of exactly one atom.
Identifier: GO:0030003
Synonyms: cellular monoatomic cation homeostasis
Parent terms: is a intracellular monoatomic ion homeostasis; is a monoatomic cation homeostasis
Child terms with annotated genes: intracellular calcium ion homeostasis (23); intracellular cobalt ion homeostasis (1); intracellular copper ion homeostasis (19); intracellular iron ion homeostasis (62); intracellular zinc ion homeostasis (12); intracellular sodium ion homeostasis (3); intracellular magnesium ion homeostasis (4); intracellular potassium ion homeostasis (6); intracellular manganese ion homeostasis (11); regulation of intracellular pH (35)
